Organism: Homo sapiens
Source: Alliance of Genome Resources disease annotations
Evidence codes: IAGP association of genotype and phenotype

Associated genes (1):
- IDUA (alpha-L-iduronidase): implicated, IAGP

Disease: mucopolysaccharidosis Ih/s
A mucopolysaccharidosis I characterized by an intermediate severity of symptoms including short stature, corneal clouding, joint stiffening, umbilical hernia, dysostosis multiplex, hepatosplenomegaly, and little to no intellectual dysfunction that has material basis in homozygous or compound heterozygous mutation in the IDUA gene on chromosome 4p16.3.
Identifier: DOID:0111389
Synonyms: MPS1H/S; MPS1-HS; MPSIH/S; mucopolysaccharidosis, MPS-I-H/S; Mucopolysaccharidosis type 1H/S; Mucopolysaccharidosis Type Ih S
Parent terms: is a autosomal recessive disease; is a mucopolysaccharidosis I
